Set: JJN3-haematopoietic and lymphoid tissue
Species: Homo sapiens
Database: Enrichr library Achilles fitness
Set type: genes whose shRNA knockdown changes the fitness of a cancer cell line more than in other lines
Resource: http://www.broadinstitute.org/achilles

Fitness increased (95):
ABCC13, ABLIM3, ACCS, ACTRT3, ADD1, AGBL3, AHCTF1, ARHGAP24, ARHGEF25, BMPR1A, CACNA2D1, CCND3, CELSR1, CHST14, CLDN14, COX6B1, CTU1, CYP11B2, DDIT4, DNASE1L2, DUX4, DUX4L2, DUX4L3, DUX4L5, DUX4L6,
DUX4L8, DUX4L9, ERF, ESCO1, ESX1, FAM120A, FNDC3B, FOXB1, FZD8, GABRA3, GALNS, GDF2, GPR78, GPX1, GTPBP3, H2AC18, H2AC19, H2AC20, H4C13, HMOX2, HOXD11, HRK, HS6ST3, HSD17B12, IGFBP5,
IL1B, ITGA4, KCNG4, KCNJ8, KLRB1, LOC390705, LYVE1, MEF2C, NDUFB7, NECTIN4, NR6A1, OR2S2, OXSM, P3H2, PIM1, PKN3, PNPLA6, PPP1R12A, PPP1R3A, PPP2R3B, PRG3, PSMB6, PTER, PTPN11, RGL4,
RNASEH2A, RPP25, SCN1A, SLC25A18, SLC39A7, SLIT2, SMAD9, SRGAP3, SSX4, SSX4B, SSX5, SYT7, SYT9, TAF10, TLE1, TSKU, UBE2L3, USP34, WDR54, ZMYND11

Fitness decreased (187):
AASDHPPT ABCB7 ACOT12 ADGRE1 ADH1B ADK ADSL AJAP1 ALG13 ARF5 ARHGAP20 ATP10A ATP6V1B2 AXL BCR CASP8AP2 CBLL2 CD3G CELF2 CES1 CIB4 CISH CKLF-CMTM1 CLCA2 CLCA4
CLPB CPNE3 CST11 CTR9 CWC22 CXCL2 CYB561 CYP1A2 D2HGDH DDX5 DDX6 DGCR2 DHX30 DLST DMBT1 DRD2 DTX3L DYNLL1 EBF1 EGLN2 EHBP1 EIF3J EIF5A EPHB1 EPM2A
ERI1 F2RL1 FBN2 FBXW11 FLCN FRAT1 GALNT7 GLRX2 GPR143 GPRC5C GTF2A1L H2AC17 HIPK1 HLA-DQA1 HNRNPH2 HOXA6 HSDL2 IARS2 IL16 INSM2 IRF4 KCNA6 KIR2DS4 KMT2C KPNA3
KRT1 KRT4 LEO1 LIMD1 LYPLA1 MAN2B2 MAPK9 MINK1 MLKL MS4A8 MXD4 MYH9 MYL12A MYL12B NELFE NHLH2 NMRAL1 NUB1 NUP205 OGFR OGT OR2AK2 OR2G3 PADI3 PCDH15
PCDH17 PCSK4 PDCL PDE4DIP PDIK1L PGM3 PHACTR1 PHB2 PHOX2A PIK3R1 PLAAT1 PLPP4 PLXNA3 PPIH PPIL4 PPP1R3F PPP2CA PPP4R1 PPP6C PRDX6 PRRG4 PSIP1 PSMC2 PTRH2 RAB17
RAB31 RAB9A RARRES1 RASL10B RBBP6 RBMX RBMXL1 RNASE6 RNASE8 RNF24 RPL36A-HNRNPH2 RRAGC RYR2 SERPINB12 SFXN1 SLC10A4 SLC25A12 SLC25A40 SLC35E2B SLC36A1 SLC4A2 SLC5A3 SMC1A SMU1 SNRPF
SORCS3 SOS1 SPATS2L SPR SPTLC1 SRRT STARD8 STK17B STRN4 STX12 STX19 SUPT16H TAS2R42 TBC1D8B TBP TDRD9 TGIF2 TMEM9 TP53BP1 TRAIP TSC1 TSHZ3 TUBB4A UBAC2 UBE3A
USP9X VANGL1 VPS11 YWHAB YWHAQ ZNF20 ZNF234 ZNF568 ZNF625-ZNF20 ZNF672 ZNF729 ZNF79
